# carboxypeptidase N deficiency

Organism: Xenopus laevis
Source: Alliance of Genome Resources disease annotations
Evidence codes: IEA electronic annotation

A plasma protein metabolism disease characterized by low levels of carboxypeptidase N in the serum that may result in episodic angioedema, chronic urticaria, asthma and/or allergic hypersensitivity that has material basis in homozygous or compound heterozygous mutation in the CPN1 gene on chromosome 10q24.2.

Associated genes (2):
- cpn1.L (carboxypeptidase N subunit 1 L homeolog): implicated via orthology, IEA based on CPN1 (Hsa)
- cpn1.S (carboxypeptidase N subunit 1 S homeolog): implicated via orthology, IEA based on CPN1 (Hsa)

Identifier: DOID:0111583
Synonyms: anaphylotoxin inactivator deficiency; CPND; deficiency of carboxypeptidase B
Parent terms: is a autosomal recessive disease; is a plasma protein metabolism disease; is a amino acid metabolic disorder
